Organism: Homo sapiens
Source: Harmonizome dataset COMPARTMENTS Curated Protein Localization Evidence Scores
Set type: cellular component
Association: protein-cellular component associations by integrating evidence from manual literature curation
Measurement: association by literature curation

Genes (7):
ADAM8 NCF1C NCF2 NCF1 NCF4 LAMP1 HRG

Gene set: phagolysosome
A membrane-bounded intracellular vesicle formed by maturation of an early phagosome following the ingestion of particulate material by phagocytosis; during maturation, phagosomes acquire markers of late endosomes and lysosomes. (Gene Ontology, GO_0032010)
